Gene set: Lingual-Facial-Buccal Dyskinesia
Species: Homo sapiens
Database: Harmonizome dataset DisGeNET Gene-Disease Associations
Link: https://www.disgenet.org/browser/0/1/0/C0152115
Set type: disease
Association: gene-disease associations curated from genetic association studies
Measurement: genetic association by data aggregation from genome-wide association and other genetic association studies

Genes (26):
PRKRA PPP1R1B SLC35A1 FGF14 HTR2C CP PNPT1 OPRM1 ADCY5 PRRT2 VPS13A SLC18A2 PDYN COQ2 DRD2 SLC6A3 CHMP2B MRE11 IREB2 HTR2A MICU1 PANK2 PDE10A ATXN7 FTL
GNAO1
